Organism: Gallus gallus
Source: miEAA, miRBase Seed family mature

microRNAs (1):
- gga-miR-6552-3p

microRNA set: AACAAGA
